Z disc
Xenopus laevis, Gene Ontology annotations

Platelike region of a muscle sarcomere to which the plus ends of actin filaments are attached.

Identifier: GO:0030018
Synonyms: Z band; Z disk; Z line
Parent terms: is a cellular anatomical structure; part of I band
Aspect: cellular component
Evidence codes: IEA electronic annotation; ISA sequence alignment; ISS sequence or structural similarity

Genes annotated directly (3):
- des.S (desmin, gene 1 S homeolog): located in, ISS; IEA
- fkbp1a.L (FKBP prolyl isomerase 1A L homeolog): located in, ISA PMID:11341768
- rtn2.L (reticulon 2 L homeolog): located in, ISS; IEA

Genes annotated directly: located in, IEA (36):
- tcap.L (titin-cap L homeolog)
- mypn.S (myopalladin S homeolog)
- pdlim3.L (PDZ and LIM domain 3 L homeolog)
- pdlim1.L (PDZ and LIM domain 1 L homeolog)
- parvb.S (parvin beta S homeolog)
- des.L (desmin, gene 1 L homeolog)
- kcnn2.L (potassium channel, calcium activated intermediate/small conductance subfamily N alpha, member 2 L homeolog)
- smn1.L (survival of motor neuron 1 L homeolog)
- pdlim3.S (PDZ and LIM domain 3 S homeolog)
- fbp2.L (fructose-bisphosphatase 2 L homeolog)
- nrap.L (nebulin related anchoring protein L homeolog)
- ldb3.S (LIM domain binding 3 S homeolog)
- myoz1.L (myozenin 1 L homeolog)
- unc45b.S (unc-45 myosin chaperone B S homeolog)
- myoz3.L (myozenin 3 L homeolog)
- myoz2.L (myozenin 2 L homeolog)
- mypn.L (myopalladin L homeolog)
- kcnn1.S (potassium channel, calcium activated intermediate/small conductance subfamily N alpha, member 1 S homeolog)
- frg1.L (FSHD region gene 1 L homeolog)
- tcap.S (titin-cap S homeolog)
- ldb3.L (LIM domain binding 3 L homeolog)
- myoz2.S (myozenin 2 S homeolog)
- palld.S (palladin, cytoskeletal associated protein S homeolog)
- myoz1.S (myozenin 1 S homeolog)
- kcnn2.S (potassium channel, calcium activated intermediate/small conductance subfamily N alpha, member 2 S homeolog)
- trim63.S (tripartite motif containing 63 S homeolog)
- kcnn3.S (potassium calcium-activated channel subfamily N member 3 S homeolog)
- parva.L (parvin alpha L homeolog)
- kcnn3.L (potassium calcium-activated channel subfamily N member 3 L homeolog)
- dst.L (dystonin L homeolog)
- smn1.S (survival of motor neuron 1 S homeolog)
- pdlim1.S (PDZ and LIM domain 1 S homeolog)
- trim63.L (tripartite motif containing 63 L homeolog)
- unc45b.L (unc-45 myosin chaperone B L homeolog)
- palld.L (palladin, cytoskeletal associated protein L homeolog)
- parva.S (parvin alpha S homeolog)
